rhombomere 3 development (GO:0021569)
Mus musculus, miEAA, GO Annotations indirect mature

microRNAs (10):
- mmu-miR-106b-5p
- mmu-miR-125b-2-3p
- mmu-miR-138-5p
- mmu-miR-150-5p
- mmu-miR-224-5p
- mmu-miR-344f-5p
- mmu-miR-3971
- mmu-miR-455-3p
- mmu-miR-504-5p
- mmu-miR-709
